GO term: negative regulation of insulin receptor signaling pathway
Species: Xenopus laevis
Database: Gene Ontology annotations
Description: Any process that stops, prevents, or reduces the frequency, rate or extent of insulin receptor signaling.
Identifier: GO:0046627
Synonyms: down regulation of insulin receptor signaling pathway; down-regulation of insulin receptor signaling pathway; downregulation of insulin receptor signaling pathway; negative regulation of insulin receptor signalling pathway
Parent terms: is a negative regulation of signal transduction; is a regulation of insulin receptor signaling pathway; is a negative regulation of cellular response to insulin stimulus
Regulates: negatively regulates insulin receptor signaling pathway
Aspect: biological process
Evidence codes: IEA electronic annotation

Genes annotated directly (2):
- pid1.L (phosphotyrosine interaction domain containing 1 L homeolog): acts upstream of or within, IEA
- pid1.S (phosphotyrosine interaction domain containing 1 S homeolog): acts upstream of or within, IEA
